GO term: ethanolamine-phosphate phospho-lyase activity
Species: Macaca mulatta
Database: Gene Ontology annotations
Description: Catalysis of the reaction: H2O + phosphoethanolamine = acetaldehyde + NH4 + phosphate.
Identifier: GO:0050459
Parent terms: is a carbon-oxygen lyase activity, acting on phosphates
Aspect: molecular function
Evidence codes: IBA biological aspect of ancestor; IEA electronic annotation

Genes annotated directly (1):
- ETNPPL (ethanolamine-phosphate phospho-lyase): enables, IEA; IBA
